Organism: Homo sapiens
Source: miEAA, miRPathDB GO Cellular component mature

microRNAs (12):
hsa-miR-106b-5p, hsa-miR-107, hsa-miR-152-3p, hsa-miR-17-5p, hsa-miR-19a-3p, hsa-miR-19b-3p, hsa-miR-20a-5p, hsa-miR-20b-5p, hsa-miR-30d-5p, hsa-miR-376b-3p, hsa-miR-519d-3p, hsa-miR-93-5p

microRNA set: phagophore assembly site membrane
